Organism: Homo sapiens
Source: miEAA, miRTarBase mature

microRNAs (22):
- hsa-miR-381-3p
- hsa-miR-6882-5p
- hsa-miR-4516
- hsa-miR-5703
- hsa-miR-300
- hsa-miR-1228-3p
- hsa-miR-424-5p
- hsa-miR-15b-5p
- hsa-miR-4434
- hsa-miR-4524b-5p
- hsa-miR-7846-3p
- hsa-miR-1253
- hsa-miR-503-5p
- hsa-miR-195-5p
- hsa-miR-3185
- hsa-miR-646
- hsa-miR-497-5p
- hsa-miR-16-5p
- hsa-miR-4524a-5p
- hsa-miR-335-5p
- hsa-miR-15a-5p
- hsa-miR-6838-5p

microRNA set: LURAP1L
